# regulation of fungal-type cell wall biogenesis

Organism: Candida albicans SC5314
Source: Gene Ontology annotations
Aspect: biological process
Evidence codes: IEA electronic annotation; IMP mutant phenotype

Any process that modulates the process in which a cell wall is synthesized, aggregates, and bonds together. The fungal-type cell wall contains beta-glucan and may contain chitin.

Genes annotated directly (5):
- CBK1 (serine/threonine protein kinase): acts upstream of or within, IEA
- NUM11: acts upstream of or within, IMP PMID:40531863
- RHO1 (Rho family GTPase): acts upstream of or within, IEA
- SIR2 (Sir2p): acts upstream of or within, IMP PMID:38682948
- SPF1 (ion-transporting P-type ATPase): acts upstream of or within, IMP PMID:40415905

Further genes annotated to more specific terms (3):
PKC1, RHO2, ROM2

Identifier: GO:0032995
Parent terms: is a regulation of cellular component biogenesis; is a regulation of cell wall organization or biogenesis
Regulates: regulates fungal-type cell wall biogenesis
Child terms with annotated genes: regulation of fungal-type cell wall (1->3)-alpha-glucan biosynthetic process (3); regulation of fungal-type cell wall beta-glucan biosynthetic process (2)
